# Growth hormone receptor signaling

Organism: Rattus norvegicus
Source: Reactome, Enrichment Map gene sets
Note: members projected from human orthologs

Genes (12):
- Sh2b1 (SH2B adaptor protein 1)
- Prlr (prolactin receptor)
- Mapk1 (mitogen activated protein kinase 1)
- Ghr (growth hormone receptor)
- Ptpn1 (protein tyrosine phosphatase, non-receptor type 1)
- Lyn (LYN proto-oncogene, Src family tyrosine kinase)
- Stat5a (signal transducer and activator of transcription 5A)
- Stat5b (signal transducer and activator of transcription 5B)
- Jak2 (Janus kinase 2)
- Gh1 (growth hormone 1)
- Mapk3 (mitogen activated protein kinase 3)
- Prl (prolactin)

Identifier: 10185833
